Organism: Homo sapiens
Source: DGIdb

Targets (7):
- CYP3A4 (cytochrome P450 family 3 subfamily A member 4): DTC
- HSD17B10 (hydroxysteroid 17-beta dehydrogenase 10): DTC
- HIF1A (hypoxia inducible factor 1 subunit alpha): DTC
- MAPT (microtubule associated protein tau): DTC
- PKM (pyruvate kinase M1/2): DTC
- TP53 (tumor protein p53): DTC
- CYP1A2 (cytochrome P450 family 1 subfamily A member 2): DTC

Compound: CIS-RESVERATROL
